Relations of Homo sapiens LGI4 in MSigDB transcription factor motif sets, through Pathway Commons

LGI4 has its expression controlled by HNF4A; NR2F2; PAX4; REPIN1.